Organism: Saccharomyces cerevisiae S288C
Source: Gene Ontology annotations
Aspect: biological process
Evidence codes: IBA biological aspect of ancestor; IDA direct assay; IEA electronic annotation; IGI genetic interaction; IMP mutant phenotype; NAS non-traceable author statement

Genes annotated directly (29):
- ATS1 (Ats1p): involved in, IMP PMID:18755837
- CBR1 (cytochrome-b5 reductase): involved in, IMP PMID:27694803
- CFD1 (iron-sulfur cluster assembly protein CFD1): involved in, IMP PMID:18755837
- CIA1 (iron-sulfur cluster assembly protein CIA1): involved in, IMP PMID:18755837
- ELP2 (Elongator subunit ELP2): involved in, NAS PMID:18332122; IMP PMID:18755837; IEA
- ELP3 (Elongator subunit ELP3): involved in, IDA PMID:17018299; NAS PMID:18332122; IMP PMID:18755837; IDA PMID:21912530
- ELP4 (Elongator subunit ELP4): involved in, NAS PMID:18332122; IMP PMID:18755837; IEA; IBA
- ELP6 (Elongator subunit ELP6): involved in, NAS PMID:18332122; IMP PMID:18755837; IEA
- HRR25 (serine/threonine protein kinase HRR25): involved in, IMP PMID:18755837
- IKI1 (Elongator subunit IKI1): involved in, NAS PMID:18332122; IEA
- IKI3 (Elongator subunit IKI3): involved in, NAS PMID:18332122; IMP PMID:18755837; IEA
- ISU1 (iron-binding protein ISU1): involved in, IGI with ISU2 PMID:17283054; IEA
- ISU2 (putative iron-binding protein ISU2): involved in, IGI with ISU1 PMID:17283054; IEA
- KTI11 (Kti11p): involved in, IMP PMID:18755837
- KTI12 (Kti12p): involved in, IMP PMID:18755837; IDA PMID:40226916; IBA; IEA
- MSS1 (Mss1p): involved in, IBA
- MTO1: involved in, IEA
- NBP35 (Fe-S cluster-binding ATPase): involved in, IMP PMID:18755837
- NCS2 (Ncs2p): involved in, IMP PMID:19145231; IEA
- NCS6 (Ncs6p): involved in, IMP PMID:17592039; IMP PMID:18755837; IMP PMID:19145231; IEA
- NFS1 (cysteine desulfurase): involved in, IMP PMID:18755837; IEA
- SAP185 (Sap185p): involved in, IGI with SAP190 PMID:18755837
- SAP190 (Sap190p): involved in, IGI with SAP185 PMID:18755837
- SIT4 (type 2A-related serine/threonine-protein phosphatase SIT4): involved in, IMP PMID:18755837
- TRM112 (RNA methylation protein TRM112): involved in, IDA PMID:20400505
- TRM9 (tRNA (carboxymethyluridine(34)-5-O)-methyltransferase): involved in, IMP PMID:18755837; IDA PMID:20400505; IBA
- TUM1 (thiosulfate sulfurtransferase): involved in, IMP PMID:18755837
- UBA4 (Uba4p): involved in, IMP PMID:18664566; IMP PMID:18755837; IMP PMID:19145231; IMP PMID:19151091; 1 more
- URM1 (ubiquitin-related modifier URM1): involved in, IMP PMID:18755837; IMP PMID:19145231; IMP PMID:19151091; IEA

Complexes and other annotated entities (2):
- Elongator holoenzyme complex: involved in, NAS PMID:18332122
- TRM9-TRM112 methyltransferase complex: involved in, IDA PMID:20400505

Further genes annotated to more specific terms (1):
SLM3

GO term: tRNA wobble uridine modification
The process in which a uridine at position 34 of a tRNA is post-transcriptionally modified. The wobble nucleoside of the tRNA sequence  (position 34) corresponds to the first position of the anticodon.
Identifier: GO:0002098
Parent terms: is a tRNA wobble base modification
Child terms with annotated genes: tRNA wobble position uridine thiolation (6); tRNA wobble base 5-methoxycarbonylmethyl-2-thiouridinylation (4); mitochondrial tRNA wobble uridine modification (3)
